Phenotype: podocyte development
Species: Danio rerio
Database: ZFIN single-gene phenotypes, by affected structure or process
Description: The process whose specific outcome is the progression of a glomerular visceral epithelial cell over time, from its formation to the mature structure. A glomerular visceral epithelial cell is a specialized epithelial cell that contains 'feet' that interdigitate with the 'feet' of other glomerular epithelial cells.
Identifier: GO:0072015
Synonyms: glomerular visceral epithelial cell development
Parent terms: is a glomerular epithelial cell development; part of podocyte differentiation
Aspect: biological process

Genes whose perturbation gives this phenotype (7):
- anln (anillin, actin binding protein): (disrupted) AB + MO3-anln ZDB-PUB-140513-261
- ccnc (cyclin C): (decreased process quality) AB + MO1-ccnc ZDB-PUB-140524-3
- cd2ap (CD2 associated protein): (disrupted) WT + MO1-cd2ap + MO4-tp53 ZDB-PUB-141003-5
- coq8b (coenzyme Q8B): (disrupted) AB + MO1-coq8b + MO4-tp53 ZDB-PUB-140108-19
- foxc1a (forkhead box C1a): (decreased process quality) AB + MO2-foxc1a ZDB-PUB-140524-3
- lmx1bb (LIM homeobox transcription factor 1, beta b): (decreased process quality) AB + MO1-lmx1bb ZDB-PUB-140524-3
- shroom3 (shroom family member 3): (disrupted) WT + MO2-shroom3 + MO4-tp53 ZDB-PUB-141003-5
